Disease: Marfan syndrome
Species: Homo sapiens
Database: Alliance of Genome Resources disease annotations
Description: A connective tissue disease that is characterized by tall stature, elongated extremities, mitral valve prolapse, aortic dilatation, aortic dissection, and subluxation of the lens.
Identifier: DOID:14323
Synonyms: Marfan's syndrome; Marfans syndrome; Marfan syndrome, type I; MFS; MFS1
Parent terms: is a bone development disease; is a congenital heart disease; is a syndrome; is a aortic disease; is a eye disease; is a genetic disease; is a Multiple Abnormalities
Child terms with annotated genes: Loeys-Dietz syndrome (9); syndromic X-linked intellectual disorder Lujan-Fryns-type (1)
Evidence codes: IAGP association of genotype and phenotype; IEA electronic annotation; IEP expression pattern

Associated genes (17):
- MATN3 (matrilin 3): implicated via orthology, IEA based on mua-3 (Cel)
- ACVR2A (activin A receptor type 2A): implicated via orthology, IEA based on daf-4 (Cel)
- SKI (SKI proto-oncogene): implicated, IAGP
- FBN1 (fibrillin 1): implicated, IAGP PMID:26787436; IAGP PMID:25613431; IAGP PMID:11059536; 23 more | implicated via orthology, IEA based on Fbn1 (Mmu), fbn1 (Dre), mua-3 (Cel)
- TIMP2 (TIMP metallopeptidase inhibitor 2): marker, IEP PMID:16820601
- MMP14 (matrix metallopeptidase 14): marker, IEP PMID:16820601
- BMP7 (bone morphogenetic protein 7): implicated via orthology, IEA based on dbl-1 (Cel)
- BMP2 (bone morphogenetic protein 2): implicated via orthology, IEA based on dbl-1 (Cel)
- NODAL (nodal growth differentiation factor): implicated via orthology, IEA based on dbl-1 (Cel)
- MUS81 (MUS81 structure-specific endonuclease subunit): implicated via orthology, IEA based on Mus81 (Mmu)
- MMP2 (matrix metallopeptidase 2): marker, IEP PMID:16820601
- MMP12 (matrix metallopeptidase 12): marker, IEP PMID:16820601
- ACVR2B (activin A receptor type 2B): implicated via orthology, IEA based on daf-4 (Cel)
- FBN2 (fibrillin 2): implicated via orthology, IEA based on fbn3 (Dre), mua-3 (Cel)
- TGFBR2 (transforming growth factor beta receptor 2): implicated, IAGP PMID:15235604 | implicated via orthology, IEA based on daf-4 (Cel)
- BMP4 (bone morphogenetic protein 4): implicated via orthology, IEA based on dbl-1 (Cel)
- BMP6 (bone morphogenetic protein 6): implicated via orthology, IEA based on dbl-1 (Cel)

Further genes annotated to more specific terms (9):
MED12, ORMDL2, TGFB2, ORMDL3, TGFBR1, SMAD3, TGFB3, ORMDL1, SMAD2
